Organism: Mus musculus
Source: MSigDB 2026.2.Mm, Mammalian Phenotype Ontology

Members (6):
- Itgb3 (integrin beta 3)
- Fshr (follicle stimulating hormone receptor)
- Prdm1 (PR domain containing 1, with ZNF domain)
- F13a1 (coagulation factor XIII, A1 subunit)
- Fga (fibrinogen alpha chain)
- Fgg (fibrinogen gamma chain)

Set: MP_UTERINE_HEMORRHAGE
presence of bleeding in the uterus; often in response to failed pregnancy
Exact source: MP:0004898
